# PD085834

Organism: Homo sapiens
Source: Probes & Drugs

Targets (4):
- CTSS (cathepsin S): biochemical pActivity 5.42
- GLUL (glutamate-ammonia ligase): biochemical pActivity 6.07
- PEP4: biochemical pActivity 5.43
- TPI1 (triosephosphate isomerase 1): biochemical pActivity 4.82
